vesicle organization (GO:0016050)
Danio rerio, FishEnrichr library GO Biological Process GeneRIF Predicted zscore

Set type: genes predicted for the term from their co-expression with genes already linked to it

Genes (97):
drc4, apela, greb1, cdh2, kdm2aa, hes3, daw1, ahi1, piwil2, smo, cad, ddx39ab, rab11a, alcamb, pcna, gspt1l, pip5k1aa, actl6a, snu13b, ddx4, nucleolin, tmem67, ift56, pes1, fgf3,
cntn1b, panx1a, elavl1a, esco2, foxj1a, ror2, sptan1, slc2a10, etv4, frem1b, hdac1, lft1, ncaph, dnaaf4, adar, racgap1, akap12b, sox19a, prpf8, lama1, sycp1, igf2bp1, cdkl1, sae1, cetn4,
tor1, tdgf1, wnt5b, cyp2aa9, elavl2, arf1, ift54, ttk, ybx1, smarca4a, ewsr1a, her1, tbxta, nusap1, snai1a, ctcf, wee1, kif17, irag2, cdx4, tbx16, dld, gsdf, fzd7a, dvl2,
cers2b, cyp26a1, vangl2, eftud2, stm, fbl, dmrt1, ctnna1, ddx27, aspm, fn1a, slc16a1b, rac1a, fgfr1a, ruvbl2, ccdc136b, epha4a, aldh1a2, ssrp1a, efnb2b, sp5l, cep72
